Gene set: ires
Species: Homo sapiens
Database: Harmonizome dataset GeneRIF Biological Term Annotations
Set type: biological term
Association: gene-biological term associations from literature-supported statements describing functions of genes
Measurement: association by literature curation

Genes (55):
- AKT1 (AKT serine/threonine kinase 1)
- ANAPC5 (anaphase promoting complex subunit 5)
- ANXA2 (annexin A2)
- APOB (apolipoprotein B)
- AURKA (aurora kinase A)
- BAG1 (BAG cochaperone 1)
- BIRC2 (baculoviral IAP repeat containing 2)
- CACNA1A (calcium voltage-gated channel subunit alpha1 A)
- CCND1 (cyclin D1)
- CDK11A (cyclin dependent kinase 11A)
- CDK11B (cyclin dependent kinase 11B)
- CDKN1B (cyclin dependent kinase inhibitor 1B)
- CSDE1 (cold shock domain containing E1)
- CSK (C-terminal Src kinase)
- DICER1 (dicer 1, ribonuclease III)
- DKC1 (dyskerin pseudouridine synthase 1)
- DMD (dystrophin)
- EGR2 (early growth response 2)
- EIF2AK2 (eukaryotic translation initiation factor 2 alpha kinase 2)
- EIF2S1 (eukaryotic translation initiation factor 2 subunit alpha)
- EIF3A (eukaryotic translation initiation factor 3 subunit A)
- EIF3B (eukaryotic translation initiation factor 3 subunit B)
- EIF3I (eukaryotic translation initiation factor 3 subunit I)
- EIF4B (eukaryotic translation initiation factor 4B)
- EIF4G1 (eukaryotic translation initiation factor 4 gamma 1)
- EIF4H (eukaryotic translation initiation factor 4H)
- ELAVL1 (ELAV like RNA binding protein 1)
- FGF2 (fibroblast growth factor 2)
- FGF9 (fibroblast growth factor 9)
- HNRNPA1 (heterogeneous nuclear ribonucleoprotein A1)
- HNRNPC (heterogeneous nuclear ribonucleoprotein C)
- ILF2 (interleukin enhancer binding factor 2)
- LEF1 (lymphoid enhancer binding factor 1)
- MDM2 (MDM2 proto-oncogene)
- MIR122 (microRNA 122)
- MTOR (mechanistic target of rapamycin kinase)
- MTR (5-methyltetrahydrofolate-homocysteine methyltransferase)
- MYC (MYC proto-oncogene, bHLH transcription factor)
- MYCBPAP (MYCBP associated protein)
- PAK4 (p21 (RAC1) activated kinase 4)
- PCBP1 (poly(rC) binding protein 1)
- PITHD1 (PITH domain containing 1)
- PTBP1 (polypyrimidine tract binding protein 1)
- RPL18A (ribosomal protein L18a)
- SFPQ (splicing factor proline and glutamine rich)
- SLC38A2 (solute carrier family 38 member 2)
- SRC (SRC proto-oncogene, non-receptor tyrosine kinase)
- SREBF1 (sterol regulatory element binding transcription factor 1)
- SSB (small RNA binding exonuclease protection factor La)
- TP53 (tumor protein p53)
- TPH2 (tryptophan hydroxylase 2)
- VEGFA (vascular endothelial growth factor A)
- XIAP (X-linked inhibitor of apoptosis)
- XRCC5 (X-ray repair cross complementing 5)
- XRCC6 (X-ray repair cross complementing 6)
